Organism: Drosophila melanogaster
Source: Gene Ontology annotations
Aspect: cellular component
Evidence codes: IDA direct assay; IEA electronic annotation; IPI physical interaction

Genes annotated directly (5):
- CG8142 (uncharacterized protein): part of, IPI PMID:24204884; IDA PMID:27198229; IEA
- elg1 (enhanced level of genomic instability 1): part of, IPI PMID:24204884; IDA PMID:27198229
- RfC3 (Replication factor C subunit 3): part of, IPI PMID:24204884; IDA PMID:27198229
- RfC38 (Replication factor C 38kD subunit): part of, IPI PMID:24204884; IDA PMID:27198229
- RfC4 (Replication factor C subunit 4): part of, IPI PMID:24204884; IDA PMID:27198229

GO term: Elg1 RFC-like complex
A pentameric replication factor C (RLC) complex, which unloads the DNA polymerase processivity factor proliferating cell nuclear antigen (PCNA) from chromatin and has roles in telomere length regulation and other aspects of genome stability. In Saccharomyces the subunits are known as Elg1p, Rfc2p, Rfc3p, Rfc4p, and Rfc5p.
Identifier: GO:0031391
Synonyms: Elg1-RFC; Elg1-RLC; RFC (Elg1)
Parent terms: is a catalytic complex; part of chromosome
